calcium ion import
Bos taurus, Gene Ontology annotations

The directed movement of calcium ions into a cell or organelle.

Identifier: GO:0070509
Synonyms: calcium ion uptake
Parent terms: is a calcium ion transport
Child terms with annotated genes: calcium ion import across plasma membrane (11)
Aspect: biological process
Evidence codes: IEA electronic annotation; IMP mutant phenotype; ISS sequence or structural similarity

Genes annotated directly (4):
- CALHM2 (calcium homeostasis modulator family member 2): involved in, ISS; IEA
- MICU1 (mitochondrial calcium uptake 1): involved in, ISS
- ANXA6 (annexin A6): involved in, IMP PMID:18597635
- ANXA2 (annexin A2): involved in, IMP PMID:18597635

Genes annotated directly: involved in, IEA (6):
CACNA1G, GCK, MCUR1, SLC24A2, SLC24A5, SLC8A1

Further genes annotated to more specific terms (9):
TRPV5 TRPV3 TRPV1 CACNA1F TRPM2 SLC24A4 TRPV6 CACNA1C TRPM1
